Phenotype: resistance to chemicals: increased (sulfite)
Species: Candida albicans SC5314
Database: Candida Genome Database phenotype annotations
Parent terms: is a resistance to chemicals: increased

Genes whose perturbation gives this phenotype (1):
- ECM17 (sulfite reductase (NADPH) subunit beta): null, homozygous diploid, classical genetics PMID:28235888
